Tubulin polymerization (TubP)
Therapeutic Target Database, successful target



Drugs by highest clinical status
Approved: Tirbanibulin (inhibitor)
Phase 2: PM184 (inhibitor)
